Orbital melanoma
Homo sapiens, Enrichr library Rare Diseases AutoRIF Gene Lists

Set type: genes associated with a disease
Resource: https://amp.pharm.mssm.edu/geneshot/

Genes (94):
AMT, FES, TTPA, PDGFRB, SLN, BAD, BAP1, XPC, E2F1, CD34, PDGFB, BAX, LARS1, TRPM2, TP53, CTLA4, ABO, TGFB2, GAN, HRAS, SRSF2, XPA, PI3, NF1, POLI,
KIT, CD4, ITGA4, MTOR, ANGPTL4, GNAQ, ERCC2, PAM, MITF, RREB1, FGFR2, SRI, PDF, BRAF, PDCD1, GK, MC1R, GFAP, CAST, SRSF3, MLANA, PEBP1, RB1, BCR, HPD,
MKI67, CEACAM1, RPE, EIF1AX, ARC, CTDSPL, ALK, BTK, ADA, RAN, ART3, SOX10, BRD4, BOLL, HAT1, MSN, MBP, AFP, SRL, REN, CD68, PTS, MYB, FGF2, VIT,
HP, ROS1, CD99, CCND1, COIL, PIK3CA, CLU, GNA11, NRAS, ERBB2, POLE, NODAL, PMEL, SF3B1, TAP1, PELO, RIOX2, HBM, PTEN
